# cGMP metabolic process (GO:0046068)

Organism: Caenorhabditis elegans
Source: WormEnrichr library GO Biological Process GeneRIF
Set type: genes linked to the term through PubMed papers that mention both

Genes (19):
mrp-1 gcy-36 gcy-9 odr-1 gcy-14 egl-4 cng-3 tax-2 gcy-35 tax-4 daf-11 hmbx-1 fbf-1 gcy-28 daf-2 hsf-1 lite-1 gcy-8 kcc-3
